microRNA set: MAPK10
Species: Homo sapiens
Database: miEAA, miRTarBase mature

microRNAs (25):
hsa-miR-208b-3p, hsa-miR-4664-5p, hsa-miR-5002-5p, hsa-miR-5572, hsa-miR-6819-5p, hsa-miR-221-3p, hsa-miR-4455, hsa-miR-3617-5p, hsa-miR-6855-5p, hsa-miR-608, hsa-miR-3152-3p, hsa-miR-342-5p, hsa-miR-6812-5p, hsa-miR-6867-5p, hsa-miR-499a-5p, hsa-miR-450a-2-3p, hsa-miR-6747-5p, hsa-miR-4651, hsa-miR-4260, hsa-miR-641, hsa-miR-208a-3p, hsa-miR-3650, hsa-miR-6737-5p, hsa-miR-3170, hsa-miR-574-5p
